# gland morphogenesis

Organism: Macaca mulatta
Source: Gene Ontology annotations
Aspect: biological process
Evidence codes: IEA electronic annotation

The process in which the anatomical structures of a gland are generated and organized.

Genes annotated directly (2):
- MSN (moesin): involved in, IEA
- NHERF1 (NHERF family PDZ scaffold protein 1): involved in, IEA

Further genes annotated to more specific terms (12):
A0A1D5QGH4, CRIP1, CSMD1, ELF3, EPHA2, NFKB1, NKX3-1, PERP, SOX9, TGFB1, TGFB2, TGFB3

Identifier: GO:0022612
Parent terms: is a animal organ morphogenesis; part of gland development
Child terms with annotated genes: salivary gland morphogenesis (4); mammary gland morphogenesis (6); prostate gland morphogenesis (3)
